# NONMMUG007774

Organism: Mus musculus
Source: miEAA, NPInter precursor

microRNAs (4):
mmu-mir-223, mmu-mir-29a, mmu-mir-421, mmu-mir-494
